microRNA: rno-miR-344b-5p
Species: Rattus norvegicus
Database: miRDB v6.0
Method: targets predicted by MirTarget, scored from 50 to 100; a score above 80 is most likely real

Predicted targets, score 80 to 90 (23):
Adgrl2, Ak1, Akr1c12l1, Alg9, Ark2c, Drc5, Dtx3l, Fcmr, Igf1r, Lancl2, Nptxr, Ola1, Panx2, Ppard, Rad21, Rbpms2, Rpl27a, Rtcb, Sbf2, Scnn1g, Serinc5, Slco1a5, Zhx3

Predicted targets, score 90 to 100 (3):
Akr1c12 Gpm6a Srsf2
